cytoplasmic ubiquitin ligase complex
Homo sapiens, Gene Ontology annotations

A ubiquitin ligase complex found in the cytoplasm.

Identifier: GO:0000153
Parent terms: is a ubiquitin ligase complex; part of cytoplasm
Child terms with annotated genes: ER ubiquitin ligase complex (8); VCB complex (2)
Aspect: cellular component
Evidence codes: IEA electronic annotation

Genes annotated directly (3):
- HDAC6 (histone deacetylase 6): part of, IEA
- PLAA (phospholipase A2 activating protein): part of, IEA
- VCP (valosin containing protein): part of, IEA

Further genes annotated to more specific terms (10):
SEL1L MARCHF6 UBE2J1 ERLEC1 OS9 ELOB SYVN1 HERPUD1 USP33 FAM8A1
